Disease: multiple endocrine neoplasia type 4
Species: Homo sapiens
Database: Alliance of Genome Resources disease annotations
Description: A multiple endocrine neoplasia that is characterized by hyperparathyroidism and multiple endocrine tumors and that has material basis in mutations in the CDKN1B gene on chromosome 12p13 resulting in a reduction in the amount of functional p27 tumor suppressor protein which allows cells to grow and divide unchecked.
Identifier: DOID:0080137
Synonyms: MEN4; multiple endocrine neoplasia, type IV
Parent terms: is a autosomal dominant disease; is a multiple endocrine neoplasia
Evidence codes: IAGP association of genotype and phenotype

Associated genes (1):
- CDKN1B (cyclin dependent kinase inhibitor 1B): implicated, IAGP
